RNF111
Homo sapiens, miEAA, NPInter precursor

microRNAs (4):
- hsa-mir-191
- hsa-mir-206
- hsa-mir-411
- hsa-mir-6838
